# glycerate 2-kinase activity

Organism: Aspergillus nidulans FGSC A4
Source: Gene Ontology annotations
Aspect: molecular function
Evidence codes: IBA biological aspect of ancestor

Catalysis of the reaction: D-glycerate + ATP = 2-phospho-D-glycerate + ADP.

Genes annotated directly (1):
- ANIA_06943 (glycerate kinase family protein): enables, IBA

Identifier: GO:0043798
Synonyms: D-glycerate 2-kinase activity
Parent terms: is a kinase activity; is a phosphotransferase activity, alcohol group as acceptor
